microRNA set: cellular response to low-density lipoprotein particle stimulus (GO:0071404)
Species: Homo sapiens
Database: miEAA, GO Annotations mature

microRNAs (4):
hsa-miR-135a-5p, hsa-miR-302a-3p, hsa-miR-92a-3p, hsa-miR-758-3p
